Disease: myofascial pain syndrome
Species: Homo sapiens
Database: Rat Genome Database disease ontology annotations
Description: Muscular pain in numerous body regions that can be reproduced by pressure on TRIGGER POINTS, localized hardenings in skeletal muscle tissue. Pain is referred to a location distant from the trigger points. A prime example is the TEMPOROMANDIBULAR JOINT DYSFUNCTION SYNDROME.
Identifier: DOID:431
Synonyms: myofascial pain syndromes; Myofascial Trigger Point Pain
Parent terms: is a muscular disease; is a syndrome; is a myopathy
Child terms with annotated genes: Temporomandibular Joint Dysfunction Syndrome (1)
Evidence codes: ISO sequence orthology

Genes annotated directly (2):
- NTRK1 (neurotrophic receptor tyrosine kinase 1): ISO PMID:21719352
- NGF (nerve growth factor): ISO PMID:17667845

Further genes annotated to more specific terms (1):
- FCGR3A (Fc gamma receptor IIIa)
